# Smndc1

Organism: Mus musculus
Source: miEAA, NPInter mature

microRNAs (6):
mmu-miR-294-3p, mmu-miR-127-3p, mmu-miR-290a-3p, mmu-miR-186-3p, mmu-miR-692, mmu-miR-295-3p
